Organism: Drosophila melanogaster
Source: FlyEnrichr library KEGG 2019
Set type: genes taking part in a curated pathway

Genes (25):
ACOX1, Acox3, Acox57D-d, Acox57D-p, Baldspot, CG15531, CG17544, CG17597, CG17821, CG18609, CG4586, CG8630, CG9743, CG9747, Desat1, Desat2, Elo68alpha, Elo68beta, Fad2, Hacd1, Hacd2, Mfe2, Sc2, ScpX, spidey

Gene list: Biosynthesis of unsaturated fatty acids
